# 4-AMINOPHENOL

Organism: Homo sapiens
Source: Harmonizome dataset DGIdb Drug Targets 2026
Set type: drug
Association: protein-drug associations by data aggregation and curation
Measurement: association by data aggregation

An amino phenol (one of the three possible isomers) which has the single amino substituent located para to the phenolic -OH group. (Chemical Entities of Biological Interest Ontology, CHEBI_17602)

Genes (8):
- GLS (glutaminase)
- POLI (DNA polymerase iota)
- SMAD3 (SMAD family member 3)
- POLK (DNA polymerase kappa)
- HSD17B10 (hydroxysteroid 17-beta dehydrogenase 10)
- VDR (vitamin D receptor)
- NFE2L2 (NFE2 like bZIP transcription factor 2)
- AR (androgen receptor)

Link: https://dgidb.org/results?searchType=drug&searchTerms=4-AMINOPHENOL
